positive regulation of cellular response to hypoxia (GO:1900039)
Mus musculus, miEAA, GO Annotations indirect mature

microRNAs (10):
- mmu-miR-410-3p
- mmu-miR-132-3p
- mmu-miR-344e-3p
- mmu-miR-20a-5p
- mmu-miR-590-3p
- mmu-miR-340-5p
- mmu-miR-344d-3p
- mmu-miR-17-5p
- mmu-miR-26a-5p
- mmu-miR-140-5p
